Organism: Mus musculus
Source: MSigDB 2026.2.Mm, GO molecular function

Members (282):
Arglu1, Banp, Celf1, Celf2, Celf4, Ddx5, Elavl4, Ep300, Eri1, Gm22031, Gm22042, Gm22043, Gm22054, Gm22073, Gm22082, Gm22105, Gm22126, Gm22145, Gm22155, Gm22177, Gm22220, Gm22248, Gm22283, Gm22317, Gm22350,
Gm22361, Gm22423, Gm22451, Gm22456, Gm22472, Gm22507, Gm22513, Gm22534, Gm22656, Gm22658, Gm22713, Gm22738, Gm22739, Gm22741, Gm22809, Gm22810, Gm22826, Gm22847, Gm22866, Gm22868, Gm22945, Gm22958, Gm22970, Gm22973, Gm22978,
Gm22979, Gm22984, Gm23000, Gm23021, Gm23022, Gm23031, Gm23039, Gm23040, Gm23050, Gm23054, Gm23099, Gm23100, Gm23101, Gm23109, Gm23118, Gm23206, Gm23226, Gm23230, Gm23238, Gm23239, Gm23240, Gm23249, Gm23260, Gm23294, Gm23303,
Gm23322, Gm23330, Gm23336, Gm23345, Gm23376, Gm23405, Gm23435, Gm23441, Gm23447, Gm23458, Gm23464, Gm23467, Gm23470, Gm23485, Gm23494, Gm23497, Gm23502, Gm23509, Gm23510, Gm23511, Gm23517, Gm23518, Gm23540, Gm23628, Gm23661,
Gm23664, Gm23680, Gm23686, Gm23692, Gm23727, Gm23735, Gm23737, Gm23738, Gm23741, Gm23744, Gm23788, Gm23796, Gm23838, Gm23845, Gm23850, Gm23879, Gm23887, Gm23895, Gm23907, Gm23928, Gm23972, Gm23980, Gm24004, Gm24030, Gm24032,
Gm24036, Gm24037, Gm24038, Gm24041, Gm24046, Gm24056, Gm24136, Gm24145, Gm24152, Gm24192, Gm24200, Gm24251, Gm24274, Gm24291, Gm24405, Gm24409, Gm24446, Gm24497, Gm24524, Gm24525, Gm24526, Gm24547, Gm24621, Gm24622, Gm24623,
Gm24624, Gm24626, Gm24666, Gm24671, Gm24691, Gm24725, Gm24763, Gm24764, Gm24788, Gm24831, Gm24833, Gm24840, Gm24890, Gm24922, Gm24924, Gm24929, Gm24940, Gm24977, Gm25004, Gm25005, Gm25007, Gm25052, Gm25097, Gm25106, Gm25115,
Gm25124, Gm25130, Gm25134, Gm25140, Gm25184, Gm25189, Gm25201, Gm25202, Gm25259, Gm25260, Gm25280, Gm25308, Gm25309, Gm25338, Gm25360, Gm25411, Gm25421, Gm25475, Gm25481, Gm25489, Gm25513, Gm25514, Gm25515, Gm25541, Gm25542,
Gm25560, Gm25572, Gm25581, Gm25587, Gm25589, Gm25627, Gm25630, Gm25650, Gm25682, Gm25699, Gm25703, Gm25704, Gm25721, Gm25728, Gm25730, Gm25783, Gm25785, Gm25796, Gm25813, Gm25818, Gm25831, Gm25887, Gm25926, Gm25938, Gm25939,
Gm26007, Gm26020, Gm26044, Gm26046, Gm26057, Gm26105, Gm26108, Gm26110, Gm26121, Gm26126, Gm26146, Gm26150, Gm26244, Gm26249, Gm26256, Gm26263, Gm26264, Gm26312, Gm26316, Gm26357, Gm26361, Gm26442, Gm26473, Gm26505, Hnrnpa1,
Hnrnpa2b1, Hnrnpk, Hnrnpl, Hnrnpu, Lsm1, Per2, Prpf39, Ptbp1, Rbm20, Rbm22, Rbm24, Rbm4, Rbm41, Rbm7, Rbpms, Rnpc3, Rnu11, Rnu12, Sf3b1, Slbp, Slu7, Snrpc, Sox9, Srsf2, Srsf6,
Tardbp, Tra2b, U2af1, U2af1l4, U2af2, Zc3h14, Zrsr2

Gene set: GOMF_PRE_MRNA_BINDING
pre-mRNA binding
Exact source: GO:0036002
